Organism: Danio rerio
Source: ZFIN single-gene phenotypes, by affected structure or process
Aspect: biological process

Genes whose perturbation gives this phenotype (2):
- piwil2 (piwi-like RNA-mediated gene silencing 2): (process quality) AB + MO1-piwil2 ZDB-PUB-110609-33
- grem2b (gremlin 2, DAN family BMP antagonist b): (disrupted) AB/TL + MO3-grem2b ZDB-PUB-121214-8

Further genes annotated to more specific terms (1):
- smoc1 (SPARC related modular calcium binding 1)

Phenotype: regulation of BMP signaling pathway
Any process that modulates the frequency, rate or extent of the activity of any BMP receptor signaling pathway.
Identifier: GO:0030510
Synonyms: regulation of BMP signalling pathway; regulation of bone morphogenetic protein signaling pathway; regulation of bone morphogenetic protein signalling pathway
Parent terms: is a regulation of transmembrane receptor protein serine/threonine kinase signaling pathway; is a regulation of cellular response to growth factor stimulus
Regulates: regulates BMP signaling pathway
Child terms with annotated genes: positive regulation of BMP signaling pathway (1)
